Organism: Homo sapiens
Source: miEAA, NPInter mature

microRNAs (22):
- hsa-miR-1204
- hsa-miR-124-3p
- hsa-miR-1324
- hsa-miR-138-2-3p
- hsa-miR-205-3p
- hsa-miR-2053
- hsa-miR-219a-1-3p
- hsa-miR-23a-3p
- hsa-miR-30a-3p
- hsa-miR-30d-3p
- hsa-miR-30e-3p
- hsa-miR-3166
- hsa-miR-3176
- hsa-miR-330-3p
- hsa-miR-33a-3p
- hsa-miR-378c
- hsa-miR-422a
- hsa-miR-4267
- hsa-miR-617
- hsa-miR-664a-3p
- hsa-miR-760
- hsa-miR-922

microRNA set: ZFAND3
